GO term: ciliary basal body organization
Species: Xenopus tropicalis
Database: Gene Ontology annotations
Description: A process that is carried out at the cellular level which results in the assembly, arrangement of constituent parts, or disassembly of a ciliary basal body, a short cylindrical array of microtubules and associated proteins found at the base of a eukaryotic cilium (also called flagellum).
Identifier: GO:0032053
Parent terms: is a microtubule organizing center organization; is a cilium organization
Aspect: biological process
Evidence codes: IBA biological aspect of ancestor; IEA electronic annotation; ISS sequence or structural similarity

Genes annotated directly (5):
- ccp110 (centriolar coiled-coil protein 110kDa): involved in, IBA
- dvl1 (dishevelled segment polarity protein 1): acts upstream of or within, IEA
- dvl2 (dishevelled segment polarity protein 2): acts upstream of or within, ISS; IEA
- dvl3 (dishevelled segment polarity protein 3): acts upstream of or within, ISS; IEA
- rttn (rotatin): involved in, IBA
